# SH10TC

Organism: Homo sapiens
Source: Harmonizome dataset CCLE Cell Line Gene Mutation Profiles
Set type: cell line
Association: gene-cell line associations by mutation of gene in cell line
Measurement: gene mutation by hybrid capture sequencing

cell line derived from stomach (Cancer Cell Line Encyclopedia)

Genes (100):
AAK1, ADAM22, ADAM28, ADAM29, ADAM32, ADGRG4, AKAP12, ATRX, AURKC, BCL2L1, BTK, CACNB2, CDH11, CDK10, CDKL3, CDKL4, CIC, CIT, CLTCL1, CNTN6, CREB3L2, CYP3A4, DBF4, DICER1, DMPK,
ECM1, EPHA5, EPHA6, ETV1, FANCA, FANCD2, FANCI, FLI1, FMN2, GOLGA5, GRIA3, GRK7, HIF1A, HNF1A, HOXD13, HSP90B1, ILK, ITGA7, KNL1, KRAS, LMO1, LRP1B, LRRK2, MAF, MAML3,
MAP2K6, MAP3K1, MCF2, MCM4, MLLT6, MST1R, MTMR11, MYLK, MYO3B, N4BP2, NCAM1, NEK10, NEK3, NIPBL, NPR1, NPRL2, NR1H2, PALB2, PAX3, PCM1, PDE4DIP, PDGFRA, PIK3C2A, PIK3C2B, PRKDC,
PTCH1, PTCH2, PTEN, RBL1, RECQL4, RPS6KA5, RRM2, SIRAL2, SMARCA4, SMG1, SP140, STIL, STK31, SULF2, TAB2, TAF15, TEC, TNFRSF11B, TP53, TRPS1, TTBK1, TTBK2, TTN, VEGFC, VRK3
